Organism: Homo sapiens
Source: Human Phenotype Ontology gene annotations

Genes with this phenotype in their diseases (10):
- C19orf12 (chromosome 19 open reading frame 12): neurodegeneration with brain iron accumulation 4 (OMIM:614298, 1/24)
- COASY (Coenzyme A synthase): COASY protein-associated neurodegeneration (ORPHA:397725, very frequent)
- DLAT (dihydrolipoamide S-acetyltransferase): Pyruvate dehydrogenase E2 deficiency (ORPHA:79244, frequent)
- FA2H (fatty acid 2-hydroxylase): Autosomal recessive spastic paraplegia type 35 (ORPHA:171629, occasional)
- FTH1 (ferritin heavy chain 1): neurodegeneration with brain iron accumulation 9 (OMIM:620669, 1/5)
- FTL (ferritin light chain): Neuroferritinopathy (ORPHA:157846, frequent)
- NUDT2 (nudix hydrolase 2): intellectual developmental disorder with or without peripheral neuropathy (OMIM:619844, 2/2)
- PANK2 (pantothenate kinase 2): Classic pantothenate kinase-associated neurodegeneration (ORPHA:216866, frequent); pantothenate kinase-associated neurodegeneration (OMIM:234200, 15/15)
- PLA2G6 (phospholipase A2 group VI): PLA2G6-related neurodegeneration, infantile-onset (ORPHA:35069, frequent)
- VPS41 (VPS41 subunit of HOPS complex): spinocerebellar ataxia, autosomal recessive 29 (OMIM:619389, 1/8)

Genes in whose patients this phenotype was looked for and not seen (1):
- WDR45 (WD repeat domain 45): neurodegeneration with brain iron accumulation 5 (OMIM:300894, 0/5)

Phenotype: Eye of the tiger anomaly of globus pallidus
The presence, on T2-weighted magnetic resonance imaging, of markedly low signal intensity of the globus pallidus that surrounds a central region of high signal intensity in the anteromedial globus pallidus, producing an eye-of-the-tiger appearance. The sign is thought to represent iron accumulation in the globus pallidus.
Identifier: HP:0002454
Parent terms: is a Abnormal globus pallidus morphology; is a Iron accumulation in brain
